Set: 19383967-Table2
Species: Homo sapiens
Database: Harmonizome dataset GeneSigDB Published Gene Signatures
Study: PMID:19383967
Link: http://genesigdb.org/genesigdb/signaturedetail.jsp?signatureId=19383967-Table2
Set type: PubMedID
Association: gene-PubMedID associations by PubMedID of publication reporting gene signature
Measurement: association by data aggregation

Genes (34):
ANGPT1, ANGPT2, ARG1, CCR2, CCR7, CD163, CD80, CD86, CX3CR1, CXCL12, EGF, FGF2, IFNG, IGF1, IL10, IL12A, IL1B, IL4, ITGA4, LYVE1, MMP12, MMP2, MMP9, MRC1, NOS2,
NRP1, PTGS2, SELL, STAB1, TBX21, TGFB1, TLR4, TNF, TNFRSF18
